Organism: Homo sapiens
Source: DSigDB
Evidence: ChEMBL activity

Targets (1):
- GAA (alpha glucosidase): Potency 2238.7 nM; Potency 3548.1 nM

Compound: MIGLITOL
